# IL4 PATHWAY

Organism: Homo sapiens
Source: PTMsigDB
Category: NetPath pathway sites

Proteins with sites that go up (3):
- AKT1 (AKT serine/threonine kinase 1): S473 up; T308 up; PMID 17624592, 15714203, 10982827
- BAD (BCL2 associated agonist of cell death): S75 up; S99 up
- RPS6KB1 (ribosomal protein S6 kinase B1): T412 up
